pleura
Homo sapiens, miEAA, TissueAtlas mature

microRNAs (873):
hsa-miR-1470, hsa-miR-192-5p, hsa-miR-122b-3p, hsa-miR-1260b, hsa-miR-487b-3p, hsa-miR-711, hsa-miR-885-3p, hsa-miR-4749-5p, hsa-let-7i-5p, hsa-miR-4701-5p, hsa-miR-4466, hsa-miR-3148, hsa-miR-6515-3p, hsa-miR-614, hsa-miR-7-5p, hsa-miR-492, hsa-miR-184, hsa-miR-936, hsa-miR-208b-3p, hsa-miR-338-3p, hsa-miR-4717-3p, hsa-miR-361-5p, hsa-miR-337-5p, hsa-miR-1207-5p, hsa-miR-3689b-3p,
hsa-miR-1228-5p, hsa-miR-575, hsa-miR-584-5p, hsa-miR-150-3p, hsa-miR-4465, hsa-miR-4519, hsa-miR-3190-5p, hsa-miR-4640-3p, hsa-miR-6132, hsa-miR-551b-5p, hsa-miR-5001-5p, hsa-miR-6503-3p, hsa-miR-3188, hsa-miR-151a-5p, hsa-miR-135a-3p, hsa-let-7e-5p, hsa-miR-4281, hsa-miR-1295b-3p, hsa-miR-4668-5p, hsa-miR-4449, hsa-miR-4733-5p, hsa-miR-4656, hsa-miR-3972, hsa-miR-4673, hsa-miR-654-5p,
hsa-miR-3189-3p, hsa-miR-200b-5p, hsa-miR-4746-3p, hsa-miR-3177-3p, hsa-miR-4259, hsa-miR-4290, hsa-miR-181b-5p, hsa-miR-501-5p, hsa-miR-2278, hsa-miR-4793-5p, hsa-miR-3181, hsa-miR-4649-3p, hsa-miR-5588-5p, hsa-miR-6071, hsa-miR-429, hsa-miR-2392, hsa-miR-4730, hsa-miR-223-3p, hsa-miR-4447, hsa-miR-1290, hsa-miR-338-5p, hsa-miR-4653-3p, hsa-miR-3678-3p, hsa-miR-493-3p, hsa-miR-485-3p,
hsa-miR-5703, hsa-miR-6511b-5p, hsa-miR-550a-3-5p, hsa-miR-4326, hsa-miR-1910-5p, hsa-miR-6514-3p, hsa-miR-148a-3p, hsa-miR-500a-5p, hsa-miR-149-5p, hsa-miR-500b-5p, hsa-miR-6083, hsa-miR-125a-3p, hsa-miR-3150b-3p, hsa-miR-133a-3p, hsa-miR-4741, hsa-miR-1238-3p, hsa-miR-224-5p, hsa-miR-1304-3p, hsa-miR-939-3p, hsa-miR-3934-5p, hsa-miR-4672, hsa-miR-3202, hsa-miR-378j, hsa-miR-222-3p, hsa-miR-3666,
hsa-miR-4421, hsa-miR-623, hsa-miR-4731-3p, hsa-miR-518a-5p, hsa-miR-23c, hsa-miR-1181, hsa-miR-365b-5p, hsa-miR-3689f, hsa-miR-4667-3p, hsa-miR-3917, hsa-miR-5006-5p, hsa-miR-4481, hsa-miR-4788, hsa-miR-4646-3p, hsa-miR-100-5p, hsa-miR-6081, hsa-miR-4492, hsa-miR-215-5p, hsa-miR-206, hsa-miR-340-5p, hsa-miR-6500-5p, hsa-miR-4472, hsa-miR-33b-3p, hsa-miR-3130-3p, hsa-miR-665,
hsa-miR-490-5p, hsa-miR-373-3p, hsa-miR-19a-3p, hsa-miR-548f-3p, hsa-miR-610, hsa-miR-1273c, hsa-miR-3679-3p, hsa-miR-652-5p, hsa-miR-361-3p, hsa-miR-371a-5p, hsa-miR-550b-2-5p, hsa-miR-1305, hsa-miR-154-5p, hsa-miR-662, hsa-miR-5196-3p, hsa-miR-202-3p, hsa-miR-4497, hsa-miR-513a-5p, hsa-miR-181a-5p, hsa-miR-31-5p, hsa-miR-145-3p, hsa-miR-320c, hsa-miR-4313, hsa-miR-146a-5p, hsa-miR-3185,
hsa-miR-34a-3p, hsa-miR-199a-3p, hsa-miR-3620-5p, hsa-miR-320e, hsa-miR-425-5p, hsa-miR-5003-3p, hsa-miR-3680-3p, hsa-miR-664b-5p, hsa-miR-2114-3p, hsa-miR-4299, hsa-miR-4257, hsa-miR-3918, hsa-miR-512-3p, hsa-miR-4455, hsa-miR-138-1-3p, hsa-miR-6076, hsa-miR-6075, hsa-miR-1915-3p, hsa-miR-145-5p, hsa-miR-186-5p, hsa-miR-324-5p, hsa-miR-548q, hsa-miR-520e-3p, hsa-miR-432-5p, hsa-miR-5585-5p,
hsa-miR-409-3p, hsa-miR-2277-3p, hsa-miR-4666b, hsa-miR-4324, hsa-miR-4732-5p, hsa-miR-4776-5p, hsa-miR-200a-3p, hsa-miR-10b-3p, hsa-let-7g-5p, hsa-miR-23a-5p, hsa-miR-197-5p, hsa-miR-4499, hsa-miR-5587-5p, hsa-miR-205-5p, hsa-miR-99a-5p, hsa-miR-181d-5p, hsa-miR-4634, hsa-miR-4271, hsa-miR-4713-3p, hsa-miR-4746-5p, hsa-miR-4800-5p, hsa-miR-4769-5p, hsa-miR-1202, hsa-miR-650, hsa-miR-874-3p,
hsa-miR-514b-5p, hsa-miR-4632-5p, hsa-miR-3923, hsa-miR-129-2-3p, hsa-miR-4674, hsa-miR-4676-5p, hsa-miR-5194, hsa-miR-26a-5p, hsa-miR-34c-3p, hsa-miR-3120-3p, hsa-miR-5196-5p, hsa-miR-4743-5p, hsa-miR-6511a-3p, hsa-miR-3190-3p, hsa-miR-3660, hsa-miR-5195-3p, hsa-miR-4701-3p, hsa-miR-3117-3p, hsa-miR-4530, hsa-miR-138-5p, hsa-miR-564, hsa-miR-3622a-5p, hsa-miR-4675, hsa-miR-5585-3p, hsa-miR-1227-5p,
hsa-miR-498-5p, hsa-miR-5696, hsa-miR-4660, hsa-miR-3907, hsa-miR-1238-5p, hsa-miR-4758-5p, hsa-miR-193b-5p, hsa-miR-718, hsa-miR-1539, hsa-miR-4706, hsa-miR-30a-5p, hsa-miR-125b-2-3p, hsa-miR-1203, hsa-miR-629-3p, hsa-miR-4436a, hsa-miR-4294, hsa-miR-378i, hsa-miR-142-3p, hsa-miR-3934-3p, hsa-miR-887-3p, hsa-miR-1281, hsa-miR-4526, hsa-miR-3925-5p, hsa-miR-563, hsa-miR-3617-5p,
hsa-miR-4636, hsa-miR-583, hsa-miR-4323, hsa-miR-4633-5p, hsa-miR-17-5p, hsa-miR-4450, hsa-miR-3692-5p, hsa-miR-630, hsa-miR-6129, hsa-miR-218-5p, hsa-miR-4296, hsa-miR-520b-3p, hsa-miR-758-5p, hsa-let-7b-5p, hsa-miR-483-3p, hsa-miR-4700-3p, hsa-miR-6510-5p, hsa-miR-602, hsa-miR-363-3p, hsa-miR-4508, hsa-miR-4303, hsa-miR-6717-5p, hsa-miR-4665-5p, hsa-miR-29b-3p, hsa-miR-6068,
hsa-miR-3651, hsa-miR-3164, hsa-miR-200c-3p, hsa-miR-3187-3p, hsa-miR-1250-5p, hsa-miR-6131, hsa-miR-129-1-3p, hsa-miR-203a-3p, hsa-miR-1587, hsa-miR-1299, hsa-miR-4444, hsa-miR-1471, hsa-miR-151a-3p, hsa-miR-19b-3p, hsa-miR-339-3p, hsa-miR-6088, hsa-miR-4638-5p, hsa-miR-4745-5p, hsa-miR-3614-5p, hsa-miR-4707-5p, hsa-miR-3198, hsa-miR-365a-5p, hsa-miR-663a, hsa-miR-516a-5p, hsa-miR-1303,
hsa-miR-4533, hsa-miR-1208, hsa-miR-3937, hsa-miR-634, hsa-miR-200b-3p, hsa-miR-1229-5p, hsa-miR-3665, hsa-miR-93-5p, hsa-miR-132-3p, hsa-miR-4312, hsa-miR-1237-3p, hsa-miR-142-5p, hsa-miR-194-5p, hsa-miR-4265, hsa-miR-4737, hsa-miR-5090, hsa-miR-4487, hsa-miR-3648, hsa-miR-4451, hsa-miR-378a-3p, hsa-miR-4267, hsa-miR-143-3p, hsa-miR-4433a-5p, hsa-miR-675-3p, hsa-miR-4260,
hsa-miR-1276, hsa-miR-148b-3p, hsa-miR-6722-5p, hsa-miR-3137, hsa-miR-3911, hsa-miR-486-5p, hsa-miR-3180-3p, hsa-miR-4488, hsa-miR-4725-3p, hsa-miR-16-5p, hsa-miR-4726-5p, hsa-miR-1228-3p, hsa-miR-652-3p, hsa-miR-6716-5p, hsa-miR-4682, hsa-miR-320b, hsa-miR-26b-5p, hsa-miR-98-3p, hsa-miR-601, hsa-miR-518b, hsa-miR-3194-5p, hsa-miR-642b-3p, hsa-miR-4476, hsa-miR-24-3p, hsa-miR-664b-3p,
hsa-miR-199a-5p, hsa-miR-1267, hsa-miR-1275, hsa-miR-4253, hsa-miR-5189-5p, hsa-miR-30b-5p, hsa-miR-125b-5p, hsa-miR-760, hsa-miR-3150b-5p, hsa-miR-2116-3p, hsa-miR-625-3p, hsa-miR-499a-5p, hsa-miR-3173-3p, hsa-miR-3926, hsa-miR-4655-3p, hsa-miR-4291, hsa-miR-4298, hsa-miR-4486, hsa-miR-187-5p, hsa-miR-5010-5p, hsa-miR-484, hsa-miR-422a, hsa-miR-4433a-3p, hsa-miR-3180-5p, hsa-miR-4793-3p,
hsa-miR-1229-3p, hsa-miR-4520-2-3p, hsa-miR-328-3p, hsa-miR-4462, hsa-miR-548am-5p, hsa-miR-18b-3p, hsa-miR-4311, hsa-miR-4657, hsa-miR-3156-5p, hsa-miR-631, hsa-miR-10a-5p, hsa-miR-4531, hsa-miR-5685, hsa-miR-3138, hsa-miR-548aj-3p, hsa-miR-3174, hsa-miR-4418, hsa-miR-99b-5p, hsa-miR-5700, hsa-miR-20a-5p, hsa-miR-3064-5p, hsa-miR-342-3p, hsa-miR-4435, hsa-miR-5010-3p, hsa-miR-3689a-5p,
hsa-miR-1825, hsa-miR-933, hsa-miR-4446-3p, hsa-miR-1249-3p, hsa-miR-3162-5p, hsa-miR-4739, hsa-miR-1285-5p, hsa-miR-1182, hsa-miR-5008-3p, hsa-miR-1266-5p, hsa-miR-133b, hsa-miR-5008-5p, hsa-miR-4697-3p, hsa-miR-519e-5p, hsa-miR-2467-3p, hsa-miR-503-3p, hsa-miR-4429, hsa-miR-4482-3p, hsa-miR-1260a, hsa-miR-30c-1-3p, hsa-miR-29c-5p, hsa-miR-3713, hsa-miR-214-5p, hsa-miR-335-3p, hsa-miR-3131,
hsa-miR-1224-5p, hsa-miR-502-3p, hsa-miR-4483, hsa-miR-188-5p, hsa-miR-125a-5p, hsa-miR-128-3p, hsa-miR-3616-3p, hsa-miR-107, hsa-miR-4659a-3p, hsa-miR-636, hsa-miR-3659, hsa-miR-4734, hsa-miR-4721, hsa-miR-143-5p, hsa-miR-4442, hsa-miR-3675-3p, hsa-miR-4317, hsa-miR-1268b, hsa-miR-3610, hsa-miR-451a, hsa-miR-451b, hsa-miR-1225-5p, hsa-miR-423-5p, hsa-miR-1307-5p, hsa-miR-185-5p,
hsa-miR-937-3p, hsa-miR-4515, hsa-miR-4507, hsa-miR-762, hsa-miR-4286, hsa-miR-6124, hsa-miR-3162-3p, hsa-miR-377-3p, hsa-miR-4748, hsa-miR-6507-5p, hsa-miR-3935, hsa-miR-4284, hsa-miR-6165, hsa-miR-449c-3p, hsa-miR-4535, hsa-miR-4697-5p, hsa-miR-638, hsa-miR-5190, hsa-miR-4690-5p, hsa-miR-539-5p, hsa-miR-16-2-3p, hsa-miR-659-3p, hsa-miR-525-5p, hsa-miR-4436b-3p, hsa-miR-1306-3p,
hsa-miR-671-5p, hsa-miR-5684, hsa-miR-129-5p, hsa-miR-106b-5p, hsa-miR-296-5p, hsa-miR-9-3p, hsa-miR-92a-3p, hsa-miR-660-5p, hsa-miR-197-3p, hsa-miR-3682-3p, hsa-miR-30d-5p, hsa-miR-4688, hsa-miR-4644, hsa-miR-198, hsa-miR-4773, hsa-miR-6716-3p, hsa-miR-542-5p, hsa-miR-3663-3p, hsa-miR-4689, hsa-miR-708-5p, hsa-miR-378f, hsa-miR-378c, hsa-miR-138-2-3p, hsa-miR-934, hsa-miR-195-3p,
hsa-miR-6090, hsa-miR-21-3p, hsa-miR-6511a-5p, hsa-miR-4539, hsa-miR-125b-1-3p, hsa-miR-3155b, hsa-miR-4786-3p, hsa-miR-4538, hsa-miR-551b-3p, hsa-miR-27b-3p, hsa-miR-30c-2-3p, hsa-miR-126-3p, hsa-miR-3667-5p, hsa-miR-6126, hsa-miR-4740-5p, hsa-miR-5739, hsa-miR-6085, hsa-miR-4750-5p, hsa-miR-4767, hsa-miR-193a-5p, hsa-miR-505-3p, hsa-miR-3615, hsa-miR-2117, hsa-miR-4716-3p, hsa-miR-4785,
hsa-miR-3196, hsa-miR-6508-5p, hsa-miR-6507-3p, hsa-miR-5580-3p, hsa-miR-4728-5p, hsa-miR-98-5p, hsa-miR-373-5p, hsa-miR-654-3p, hsa-miR-495-3p, hsa-miR-4463, hsa-miR-150-5p, hsa-miR-4728-3p, hsa-miR-5581-5p, hsa-miR-940, hsa-miR-22-3p, hsa-miR-6086, hsa-miR-136-3p, hsa-miR-4778-5p, hsa-miR-374a-5p, hsa-miR-3652, hsa-miR-140-5p, hsa-miR-425-3p, hsa-miR-937-5p, hsa-miR-5100, hsa-miR-1237-5p,
hsa-miR-136-5p, hsa-miR-5708, hsa-miR-23b-3p, hsa-miR-1469, hsa-miR-6720-3p, hsa-miR-370-3p, hsa-miR-3714, hsa-miR-3976, hsa-miR-4440, hsa-miR-3650, hsa-miR-4691-5p, hsa-miR-3605-5p, hsa-miR-298, hsa-miR-769-3p, hsa-miR-557, hsa-miR-514b-3p, hsa-miR-1909-5p, hsa-miR-191-3p, hsa-miR-101-3p, hsa-miR-345-5p, hsa-miR-9-5p, hsa-miR-6724-5p, hsa-miR-4502, hsa-miR-337-3p, hsa-miR-29a-3p,
hsa-miR-508-5p, hsa-miR-103a-3p, hsa-miR-382-5p, hsa-miR-6130, hsa-miR-1236-3p, hsa-miR-3132, hsa-miR-3135b, hsa-miR-127-3p, hsa-miR-193a-3p, hsa-miR-95-3p, hsa-miR-365a-3p, hsa-miR-376c-3p, hsa-miR-6718-5p, hsa-miR-141-3p, hsa-miR-4422, hsa-miR-4506, hsa-miR-4642, hsa-miR-3147, hsa-miR-2276-3p, hsa-miR-3621, hsa-miR-4669, hsa-miR-99b-3p, hsa-miR-4715-5p, hsa-miR-4327, hsa-miR-4716-5p,
hsa-miR-1972, hsa-miR-526b-5p, hsa-miR-4441, hsa-miR-4787-5p, hsa-let-7f-1-3p, hsa-miR-663b, hsa-miR-4784, hsa-miR-452-5p, hsa-miR-1295a, hsa-miR-193b-3p, hsa-miR-3945, hsa-miR-1233-5p, hsa-miR-4522, hsa-miR-32-3p, hsa-miR-20b-5p, hsa-miR-1247-5p, hsa-miR-4300, hsa-miR-520d-3p, hsa-miR-5571-5p, hsa-miR-664a-3p, hsa-miR-1185-1-3p, hsa-miR-3158-5p, hsa-miR-4505, hsa-miR-424-3p, hsa-miR-4695-5p,
hsa-miR-297, hsa-miR-431-5p, hsa-miR-4280, hsa-miR-195-5p, hsa-miR-5787, hsa-miR-4723-3p, hsa-miR-122-5p, hsa-miR-617, hsa-miR-34b-5p, hsa-miR-30e-5p, hsa-miR-3197, hsa-miR-124-3p, hsa-miR-374b-5p, hsa-miR-4489, hsa-miR-4651, hsa-miR-1247-3p, hsa-miR-3620-3p, hsa-miR-214-3p, hsa-miR-532-3p, hsa-miR-5188, hsa-let-7b-3p, hsa-miR-4768-3p, hsa-miR-1258, hsa-miR-4783-3p, hsa-miR-494-3p,
hsa-miR-548ai, hsa-miR-4753-5p, hsa-miR-1226-5p, hsa-miR-3170, hsa-miR-1973, hsa-miR-378d, hsa-miR-5093, hsa-miR-4725-5p, hsa-miR-892c-3p, hsa-miR-497-5p, hsa-miR-151b, hsa-miR-4470, hsa-miR-6509-5p, hsa-miR-376a-3p, hsa-miR-4494, hsa-miR-3622b-5p, hsa-miR-548x-3p, hsa-miR-6084, hsa-miR-3149, hsa-miR-4269, hsa-miR-146b-5p, hsa-miR-10b-5p, hsa-miR-410-3p, hsa-miR-4436b-5p, hsa-miR-1-3p,
hsa-miR-331-3p, hsa-miR-5187-5p, hsa-miR-1323, hsa-miR-4754, hsa-miR-130a-3p, hsa-miR-3654, hsa-miR-140-3p, hsa-let-7c-5p, hsa-miR-4534, hsa-miR-4315, hsa-miR-3938, hsa-miR-4646-5p, hsa-miR-4314, hsa-miR-670-5p, hsa-miR-548ae-3p, hsa-miR-3187-5p, hsa-miR-423-3p, hsa-miR-3127-5p, hsa-miR-4763-5p, hsa-miR-3177-5p, hsa-miR-1288-3p, hsa-miR-3163, hsa-let-7f-5p, hsa-miR-4640-5p, hsa-miR-4763-3p,
hsa-miR-181c-3p, hsa-miR-4484, hsa-miR-3141, hsa-miR-622, hsa-miR-15a-5p, hsa-miR-4758-3p, hsa-miR-767-3p, hsa-miR-572, hsa-miR-455-5p, hsa-miR-5572, hsa-miR-1183, hsa-miR-1915-5p, hsa-miR-1914-3p, hsa-miR-6127, hsa-miR-3176, hsa-miR-4695-3p, hsa-miR-1246, hsa-miR-4251, hsa-miR-3195, hsa-miR-6125, hsa-miR-3125, hsa-miR-29c-3p, hsa-miR-1185-2-3p, hsa-miR-5195-5p, hsa-let-7d-5p,
hsa-miR-4256, hsa-miR-6089, hsa-miR-4428, hsa-miR-1291, hsa-miR-221-3p, hsa-miR-4769-3p, hsa-miR-3158-3p, hsa-miR-181c-5p, hsa-miR-204-5p, hsa-miR-378e, hsa-miR-381-3p, hsa-miR-1307-3p, hsa-miR-4687-3p, hsa-miR-362-3p, hsa-miR-4261, hsa-miR-424-5p, hsa-miR-34a-5p, hsa-miR-648, hsa-miR-548y, hsa-miR-6074, hsa-miR-3663-5p, hsa-miR-765, hsa-miR-885-5p, hsa-miR-155-5p, hsa-miR-6511b-3p,
hsa-miR-4710, hsa-miR-4274, hsa-miR-212-3p, hsa-miR-605-5p, hsa-miR-320a-3p, hsa-miR-335-5p, hsa-miR-3184-3p, hsa-miR-574-5p, hsa-miR-6722-3p, hsa-miR-3161, hsa-miR-4513, hsa-miR-3940-5p, hsa-miR-4655-5p, hsa-miR-28-5p, hsa-miR-4652-3p, hsa-miR-590-5p, hsa-miR-500a-3p, hsa-miR-378b, hsa-miR-3189-5p, hsa-miR-3154, hsa-miR-4664-3p, hsa-miR-770-5p, hsa-miR-320d, hsa-miR-548aq-5p, hsa-miR-210-3p,
hsa-miR-4322, hsa-miR-4667-5p, hsa-miR-27a-3p, hsa-miR-4638-3p, hsa-miR-30e-3p, hsa-miR-4516, hsa-miR-3679-5p, hsa-miR-4654, hsa-miR-516b-5p, hsa-miR-4430, hsa-miR-3960, hsa-miR-1180-3p, hsa-miR-25-3p, hsa-miR-4514, hsa-miR-642a-3p, hsa-miR-345-3p, hsa-miR-4485-3p, hsa-miR-4707-3p, hsa-miR-205-3p, hsa-miR-324-3p, hsa-let-7a-5p, hsa-miR-1285-3p, hsa-miR-5088-5p, hsa-miR-4685-5p, hsa-miR-4496,
hsa-miR-3121-3p, hsa-miR-595, hsa-miR-371b-5p, hsa-miR-3677-3p, hsa-miR-4665-3p, hsa-miR-4458, hsa-miR-4306, hsa-miR-378g, hsa-miR-130b-3p, hsa-miR-22-5p, hsa-miR-211-3p, hsa-miR-2861, hsa-miR-6512-5p, hsa-miR-513c-5p, hsa-miR-6500-3p, hsa-miR-30a-3p, hsa-miR-30c-5p, hsa-miR-152-3p, hsa-miR-766-3p, hsa-miR-4478, hsa-miR-34b-3p, hsa-miR-149-3p, hsa-miR-513b-5p, hsa-miR-139-5p, hsa-miR-3646,
hsa-miR-200a-5p, hsa-miR-4270, hsa-miR-134-5p, hsa-miR-4443, hsa-miR-4738-3p, hsa-miR-4714-5p, hsa-miR-548c-3p, hsa-miR-30b-3p, hsa-miR-135b-5p, hsa-miR-6515-5p, hsa-miR-6073, hsa-miR-6069, hsa-miR-23a-3p, hsa-miR-548ap-3p, hsa-miR-4698, hsa-miR-199b-5p, hsa-miR-4648, hsa-miR-483-5p, hsa-miR-877-5p, hsa-miR-5003-5p, hsa-miR-3155a, hsa-miR-4468, hsa-miR-4647, hsa-miR-21-5p, hsa-miR-532-5p,
hsa-miR-6503-5p, hsa-miR-4279, hsa-miR-139-3p, hsa-miR-4304, hsa-miR-4310, hsa-miR-3135a, hsa-miR-4749-3p, hsa-miR-766-5p, hsa-miR-330-3p, hsa-miR-939-5p, hsa-miR-219a-5p, hsa-miR-1236-5p, hsa-miR-1268a, hsa-miR-6133, hsa-miR-4787-3p, hsa-miR-550a-5p, hsa-miR-1234-3p, hsa-miR-574-3p, hsa-miR-518c-5p, hsa-miR-144-3p, hsa-miR-34c-5p, hsa-miR-15b-5p, hsa-miR-126-5p
